# Seasonal Affective Disorder

Organism: Homo sapiens
Source: Harmonizome dataset HuGE Navigator Gene-Phenotype Associations
Set type: phenotype
Association: gene-phenotype associations by automated GWAS curation
Measurement: genetic association by text-mining

A mental depression that involves presentation of depressive symptoms only during a specific season of the year. (Human Disease Ontology, DOID_0060167)

Genes (8):
CLOCK, DRD4, GNB3, GPR50, HTR2A, HTR2C, OPN4, SLC6A4
